# valine sensor activity

Organism: Homo sapiens
Source: Gene Ontology annotations
Aspect: molecular function
Evidence codes: IDA direct assay

Binding to and responding, e.g. by conformational change, to changes in the cellular level of valine.

Genes annotated directly (1):
- HDAC6 (histone deacetylase 6): enables, IDA PMID:39567688

Identifier: GO:0160233
Parent terms: is a amino acid sensor activity
